GO term: nuclear mRNA surveillance of meiosis-specific transcripts
Species: Saccharomyces cerevisiae S288C
Database: Gene Ontology annotations
Description: The chemical reactions and pathways resulting in the selective degradation of meiosis-specific transcripts during vegetative growth, by a mechanism that requires determinant of selective removal (DSR) sequences in the targeted mRNAs and involves a YTH family protein.
Identifier: GO:0033621
Synonyms: degradation of meiosis-specific transcripts; mRNA breakdown, meiosis-specific transcripts; mRNA catabolism, meiosis-specific transcripts; mRNA degradation, meiosis-specific transcripts; nuclear mRNA catabolic process, meiosis-specific transcripts; nuclear-transcribed mRNA catabolic process, meiosis-specific transcripts
Parent terms: is a nuclear mRNA surveillance
Aspect: biological process
Evidence codes: IBA biological aspect of ancestor

Genes annotated directly (1):
- SGN1 (Sgn1p): involved in, IBA
